Organism: Homo sapiens
Source: MSigDB 2026.2.Hs, Human Phenotype Ontology

Members (7):
- SLC35A1 (solute carrier family 35 member A1)
- ITGA2B (integrin subunit alpha 2b)
- ITGB3 (integrin subunit beta 3)
- GP9 (glycoprotein IX platelet)
- GP1BB (glycoprotein Ib platelet subunit beta)
- TBXA2R (thromboxane A2 receptor)
- GP1BA (glycoprotein Ib platelet subunit alpha)

Gene set: HP_ABNORMAL_PLATELET_MEMBRANE_PROTEIN_EXPRESSION
Abnormal platelet membrane protein expression. Presence of reduced amount of a membrane protein on the cell membrane of platelets. This feature is typically measured by flow cytometry. [https://orcid.org/0000-0002-7744-1790]
Exact source: HP:0011878
